Astrocyte Cortex Mouse
Mus musculus, Enrichr library CellMarker 2024

Set type: marker genes of a cell type
Resource: http://bio-bigdata.hrbmu.edu.cn/CellMarker/

Genes (12):
Aldh1l1 Anln Aqp4 C4b Casp1 Flnc Gfap Hes5 Mpeg1 Pcdhb6 Plin4 Runx1
